Gene list: synaptic membrane
Species: Homo sapiens
Database: Harmonizome dataset GO Cellular Component Annotations 2023
Description: A specialized area of membrane on either the presynaptic or the postsynaptic side of a synapse, the junction between a nerve fiber of one neuron and another neuron or muscle fiber or glial cell. (Gene Ontology, GO_0097060)
Link: http://amigo.geneontology.org/amigo/term/GO:0097060
Set type: cellular component
Association: gene-cellular component associations from curated gene annotations
Measurement: association by literature curation

Genes (32):
- LRRTM2 (leucine rich repeat transmembrane neuronal 2)
- ADAM10 (ADAM metallopeptidase domain 10)
- RIMS4 (regulating synaptic membrane exocytosis 4)
- PDE2A (phosphodiesterase 2A)
- NLGN1 (neuroligin 1)
- ITGA3 (integrin subunit alpha 3)
- SHISA6 (shisa family member 6)
- DLG1 (discs large MAGUK scaffold protein 1)
- SHISA8 (shisa family member 8)
- MTMR2 (myotubularin related protein 2)
- LRRTM1 (leucine rich repeat transmembrane neuronal 1)
- GPER1 (G protein-coupled estrogen receptor 1)
- SHISA9 (shisa family member 9)
- GRIA1 (glutamate ionotropic receptor AMPA type subunit 1)
- DAGLA (diacylglycerol lipase alpha)
- SLITRK3 (SLIT and NTRK like family member 3)
- HIP1R (huntingtin interacting protein 1 related)
- FLRT3 (fibronectin leucine rich transmembrane protein 3)
- GPHN (gephyrin)
- DLG4 (discs large MAGUK scaffold protein 4)
- ATP2B2 (ATPase plasma membrane Ca2+ transporting 2)
- SYNJ1 (synaptojanin 1)
- SRPX2 (sushi repeat containing protein X-linked 2)
- LRP4 (LDL receptor related protein 4)
- SYDE1 (synapse defective Rho GTPase activating protein 1)
- GRIN1 (glutamate ionotropic receptor NMDA type subunit 1)
- SHISA7 (shisa family member 7)
- AKAP9 (A-kinase anchoring protein 9)
- TMEM240 (transmembrane protein 240)
- SYDE2 (synapse defective Rho GTPase homolog 2)
- GRIN2A (glutamate ionotropic receptor NMDA type subunit 2A)
- GRIN2B (glutamate ionotropic receptor NMDA type subunit 2B)
